Compound: DOXACURIUM CHLORIDE
Species: Homo sapiens
Database: DGIdb

Targets (7):
- CHRM2 (cholinergic receptor muscarinic 2): TEND, TdgClinicalTrial
- CHRNA1 (cholinergic receptor nicotinic alpha 1 subunit): inhibitor; ChEMBL
- CHRNA2 (cholinergic receptor nicotinic alpha 2 subunit): TEND, TdgClinicalTrial
- CHRNB1 (cholinergic receptor nicotinic beta 1 subunit): inhibitor; ChEMBL
- CHRND (cholinergic receptor nicotinic delta subunit): inhibitor; ChEMBL
- CHRNE (cholinergic receptor nicotinic epsilon subunit): inhibitor; ChEMBL
- CHRNG (cholinergic receptor nicotinic gamma subunit): inhibitor; ChEMBL
